response to bisphenol A
Rattus norvegicus, Gene Ontology annotations

Any process that results in a change in state or activity of a cell or an organism (in terms of movement, secretion, enzyme production, gene expression, etc.) as a result of a bisphenol A stimulus.

Identifier: GO:1903925
Parent terms: is a response to oxygen-containing compound
Child terms with annotated genes: cellular response to bisphenol A (4)
Aspect: biological process
Evidence codes: IEA electronic annotation; IEP expression pattern

Genes annotated directly (9):
- Dnmt1 (DNA methyltransferase 1): involved in, IEP PMID:23791455; IEA
- Esr2 (estrogen receptor 2): involved in, IEP PMID:22957036
- Fto (FTO, alpha-ketoglutarate dependent dioxygenase): involved in, IEP PMID:35945320
- Mbd1 (methyl-CpG binding domain protein 1): involved in, IEP PMID:22109888
- Mbd2 (methyl-CpG binding domain protein 2): involved in, IEP PMID:22109888
- Mbd3 (methyl-CpG binding domain protein 3): involved in, IEP PMID:22109888
- Mc4r (melanocortin 4 receptor): involved in, IEP PMID:35945320
- Mecp2 (methyl CpG binding protein 2): involved in, IEP PMID:22109888
- Nanog (Nanog homeobox): involved in, IEP PMID:24134786

Further genes annotated to more specific terms (3):
Chek2, Dnmt3a, Slc1a1
